LAMB4 (Homo sapiens): relations recorded in curated interaction databases

LAMB4 interacts with KCTD13 (IntAct/BioGRID) [PMID 19615732]; METTL18 (BioGRID) [PMID 26344197]; RNF123 (BioGRID) [PMID 29676528].